# endopeptidase activity (GO:0004175)

Organism: Saccharomyces cerevisiae
Source: YeastEnrichr library GO Molecular Function 2018
Set type: genes annotated to a Gene Ontology molecular function

Genes (49):
PRE6, PRE8, IMP2, STE23, PUP1, YPS5, AXL1, CYM1, WSS1, PRE1, MAS2, PUP2, MAS1, PRE9, RIM13, PRE2, PRE3, PRE4, YPS6, KEX2, BAR1, SCL1, UBP15, PUP3, PRE5,
OCT1, YPS1, IMP1, PRE7, YPS7, PRE10, SOM1, RPN1, STE24, QCR2, YPS3, COR1, RRI1, SSY5, ESP1, PEP4, MKC7, ECM14, OMA1, RCE1, PCP1, PRB1, RPN2, PRD1
